# integrator complex

Organism: Homo sapiens
Source: Harmonizome dataset GO Cellular Component Annotations 2015
Set type: cellular component

A protein complex that stably associates with the C-terminus of RNA polymerase II and mediates 3'-end processing of small nuclear RNAs generated by RNA polymerase II. (Gene Ontology, GO_0032039)

Genes (13):
- SEM1 (SEM1 26S proteasome subunit)
- INTS2 (integrator complex subunit 2)
- INTS3 (integrator complex subunit 3)
- INTS10 (integrator complex subunit 10)
- INTS11 (integrator complex subunit 11)
- INTS1 (integrator complex subunit 1)
- INTS4 (integrator complex subunit 4)
- INTS8 (integrator complex subunit 8)
- INTS7 (integrator complex subunit 7)
- INTS6 (integrator complex subunit 6)
- INTS5 (integrator complex subunit 5)
- INTS9 (integrator complex subunit 9)
- INTS12 (integrator complex subunit 12)

Link: http://amigo.geneontology.org/amigo/term/GO:0032039
